# Nfatc4 (nuclear factor of activated T cells, cytoplasmic, calcineurin dependent 4)

Organism: Mus musculus
Source: RegNetwork

Targets (24):
- Chp1 (calcineurin-like EF hand protein 1)
- Chp2 (calcineurin-like EF hand protein 2)
- Csf2 (colony stimulating factor 2 (granulocyte-macrophage))
- Gsk3b (glycogen synthase kinase 3 beta)
- Lpin1 (lipin 1)
- Mapk10 (mitogen-activated protein kinase 10)
- Mapk11 (mitogen-activated protein kinase 11)
- Mapk12 (mitogen-activated protein kinase 12)
- Mapk13 (mitogen-activated protein kinase 13)
- Mapk14 (mitogen-activated protein kinase 14)
- Mapk8 (mitogen-activated protein kinase 8)
- Mapk9 (mitogen-activated protein kinase 9)
- Mtor (mechanistic target of rapamycin kinase)
- Nfatc3 (nuclear factor of activated T cells, cytoplasmic, calcineurin dependent 3)
- Nfix (nuclear factor I/X)
- Ppp3ca (protein phosphatase 3, catalytic subunit, alpha isoform)
- Ppp3cb (protein phosphatase 3, catalytic subunit, beta isoform)
- Ppp3cc (protein phosphatase 3, catalytic subunit, gamma isoform)
- Ppp3r1 (protein phosphatase 3, regulatory subunit B, alpha isoform (calcineurin B, type I))
- Ppp3r2 (protein phosphatase 3, regulatory subunit B, alpha isoform (calcineurin B, type II))
- Prkd3 (protein kinase D3)
- Ptgs2 (prostaglandin-endoperoxide synthase 2)
- Tnf (tumor necrosis factor)
- Vdac3 (voltage-dependent anion channel 3)
